follicular thyroid carcinoma
Rattus norvegicus, Alliance of Genome Resources disease annotations

A differentiated thyroid gland carcinoma that has material basis in follicular cells.

Identifier: DOID:3962
Synonyms: follicular adenocarcinoma; follicular adenocarcinomas; follicular adenocarcinoma, well differentiated; follicular carcinoma; follicular carcinoma of the thyroid gland; follicular thyroid carcinomas
Parent terms: is a differentiated high-grade thyroid carcinoma
Child terms with annotated genes: oncocytic carcinoma of the thyroid (5)
Evidence codes: IEA electronic annotation

Associated genes (4):
- Nras (NRAS proto-oncogene, GTPase): implicated via orthology, IEA based on NRAS (Hsa)
- Prkar1a (protein kinase cAMP-dependent type I regulatory subunit alpha): implicated via orthology, IEA based on Prkar1a (Mmu)
- Pten (phosphatase and tensin homolog): implicated via orthology, IEA based on Pten (Mmu)
- Thrb (thyroid hormone receptor beta): implicated via orthology, IEA based on Thrb (Mmu)

Further genes annotated to more specific terms (5):
- Cbx7 (chromobox 7)
- Ndufa13 (NADH:ubiquinone oxidoreductase subunit A13)
- Ndufa13-ps1 (NADH:ubiquinone oxidoreductase subunit A13, pseudogene 1)
- Psmb9 (proteasome 20S subunit beta 9)
- Timm44 (translocase of inner mitochondrial membrane 44)
